Transcription factor: ZNF366 (zinc finger protein 366)
Species: Homo sapiens
Database: ChEA3 tissue library, adipose
Content: genes co-expressed with the factor in samples of this tissue

Co-expressed genes (300):
SHROOM4, WNK1, PTPRB, FLT1, DOCK9, ITSN1, AFF1, PCDH1, MAGI1, ABLIM1, GARRE1, SMARCA2, CFLAR, PTPRM, KIAA1671, SHE, MRTFB, PREX2, EPB41L2, ZNF704, MYO5C, EPAS1, STARD9, RBMS2, NCOA1,
TACC1, CD93, KDM3B, GSE1, KLHL3, ARHGAP31, PECAM1, SORBS1, TJP1, ADGRF5, PER3, FRY, CEP68, PDZD2, FRMD4A, TNRC6A, ZNF592, KLF8, SNX1, APBB2, NUP214, BICRAL, AFDN, COL25A1, BCL2,
SEC14L1, ARHGEF7, HIP1, LRRC8C, BAZ2A, ERG, PPP1R13B, PIK3C2B, PPP1R12B, GPATCH8, DENND11, NPIPB4, FGD5, CTNND1, RAPGEF5, KIF16B, ITSN2, NTRK2, HECW2, SIK2, ATXN1L, WASF2, RALGAPA2, EEF2K, CACHD1,
NHSL2, LRCH1, POGZ, LAMA3, SASH1, C2CD2, FOXJ3, SMARCC2, PRKCH, PKP4, RNF38, CASP10, SP1, TCF4, KIAA1217, GRK3, MARF1, FIGN, KALRN, TSHZ2, KDR, GAB2, ARHGEF6, SPEN, FYCO1,
NR2C2, TAF8, CDH5, GABRE, F8, SEMA6A, DNM3, EBF1, AC013461.1, AR, TNS1, TAL1, CEP112, SOX5, THSD7B, DIPK2B, TFDP2, GATAD2B, NSD3, PARM1, VWF, ADCYAP1R1, EFCAB14, ARHGAP21, BMPR2,
MPDZ, ITPKB, TMC7, CDS2, DNAAF9, DCAF5, LNX1, COBLL1, NCBP3, UTRN, MTMR12, DMD, CCDC88C, MFSD6, ABLIM3, ATP2B4, OGA, PHACTR4, ITGA1, DGKE, NKTR, TRMT10B, KANSL1, EPB41L4A, FAM13A,
RBM28, ADRB2, A2M, DYNC2I1, MT-ND5, MAST4, MTUS1, CNTNAP3B, SCN4A, DAAM2, FREM1, PIK3R3, ATF7, PLXNA4, KDM7A, ARID4A, GBP4, GNAL, SV2B, SH3D19, KMT2E, SIN3A, ATP9A, ABCC9, ERICH1,
SRRM2, KANSL3, EP300, PTPN21, EZH1, ZNF662, NFIB, RAPGEF2, NR5A2, GIT2, ANKS1A, FOXN3, MDM4, PCDHB16, PALM2AKAP2, DIAPH2, AQP7, MPV17L, RGS6, KAT6A, TRIM66, GHR, UBAP1L, FUT1, MECOM,
ANO2, SECISBP2, MAPT, MYOM1, TMEM63A, PPP1R9A, ZNF160, MLLT10, MOB3B, TEK, PRDM2, MYORG, UBN2, MPHOSPH8, KAT6B, TACC2, KCNC4, TNRC6C, SYNPO, NCOA6, ZNF532, SRRM1, SPARCL1, LDB2, DDX17,
STARD8, SETD5, DDR2, CAPS2, PCDHB13, ANKRD40, PIK3CB, TCEANC2, RBPMS, STAT5B, RASGRF2, MED12, ARPIN, PLEKHM3, CARINH, SPTLC2, THRB, TMTC1, SCAND2P, DSG2, ETS1, KLF3, KMT2A, RNF180, THSD7A,
HLF, DDI2, STAG3, PARD3B, YLPM1, PHLDB1, ZSCAN30, FOXO1, NIPBL, CDC42BPA, MAML3, FGF13, YPEL2, USF3, TCF7L2, GALR1, PCM1, FLI1, ITGA9, GON4L, GABPB2, GVINP1, KIF13A, STAG3L3, GOLGA4,
ELK4, HIPK2, EIF4EBP2, GIMAP8, CREBBP, IQSEC1, PTPN3, ZFP3, ANKHD1-EIF4EBP3, ELMO1, ZNF621, NOVA2, MYCBP2, ZHX2, RNPC3, MTSS1, EXOC6B, SNRNP200, HECTD4, FRYL, CEP126, ABO, SIPA1L2, SYNJ1, RNF144A
